Set: GOBP_PROTEIN_TRANSMEMBRANE_IMPORT_INTO_INTRACELLULAR_ORGANELLE
Species: Mus musculus
Database: MSigDB 2026.2.Mm, GO biological process
Description: protein transmembrane import into intracellular organelle
Exact source: GO:0044743

Members (41):
Pex12, Tomm40, Timm23, Pex13, Pam16, Dnajc19, Pex26, Grpel1, Pex1, Tomm20l, Romo1, Pex16, Timm21, Timm50, Tomm40l, Timm17a, Timm44, Pex6, Grpel2, Tomm70a, Tomm20, Pex10, Dnlz, Tomm34, Pex14,
Tomm7, Dnajc15, Pex5l, Samm50, Timm17b, Lonp2, Trim37, Usp9x, Hspa8, Hspa4, Pex7, Pex39, Pex5, Hsp90aa1, Tomm22, Pex2
